# PMC7873701-mmc5.xlsx-Proteins UP 1 5x-Gene Symbol

Organism: Homo sapiens
Source: Enrichr library Rummagene signatures
Set type: gene sets mined from supplementary tables of open-access papers
Resource: https://rummagene.com/

Labelled up (21):
USP13 CNOT4 TRIM32 SH3RF1 UBE4A BIRC8 PJA2 XIAP RNF170 CYLD BIRC2 MKRN2 RNF214 PJA1 TRAF2 YOD1 TRAF4 USP5 TRIM26 UBE3A RNF123

Study: PMC7873701
